Organism: Homo sapiens
Source: ChEA3 tissue library, hematopoietic
Content: genes co-expressed with the factor in samples of this tissue

Co-expressed genes (300):
LL22NC03-84E4.11, HTR5BP, AC074338.5, CICP26, PDE4A, IDUA, IARS2, CCNC, WNT3A, CD48, TPRG1L, MYD88, SLC51B, MED4, IRAK1, PPTC7, OSBPL11, ELOCP31, RP5-1041C10.3, CD300LF, ABHD3, GALNT3, RP11-244F12.1, JMY, GXYLT1,
FAM110A, RPL9, FTLP5, CH17-13I23.1, PLA2G4B, POLDIP3, SLC2A6, FAM209A, CDC42P1, DSN1, RARG, NPC2, TTC23L, DEDD2, GPR155, THRA, RP11-314A15.2, TRBV24OR9-2, GIPC1, CARHSP1, PPP1R26, ZDHHC1, GABRG2, CSF2, SEMA3F,
NDUFB9P3, CBX6, PHLDA2, TFCP2L1, RP11-521C10.1, CTD-2272G21.3, SLC25A11, EPS8L2, ERRFI1, FTLP1, WDR1, IL1A, CNOT12, ADGRF4, PLAU, RP11-320P11.1, ATP6V0C, EGFR, RP11-474C8.3, TDRD1, FHOD3, GRB7, PLEKHB2, PYROXD2, CPPED1,
COX6CP14, CCDC59, PCBP2P3, TMED1, ITPR3, CTD-2006C1.13, EPHA2, RAB8B, RABL6, ITGB4, RFNG, PERP, CTD-2013N17.1, PERM1, STK11IP, ATXN10, LASP1, RP4-535B20.2, KTI12, KRT7, CTD-2089O24.2, DRAP1, KRT6A, NPIPB15, KRT5,
ACTR5, NLRP3P1, CEP170B, KRT17, SEPTIN10, AC005189.6, LAMB3, DHX34, AC234582.1, KRT6B, NAAA, KRT14, STX5, NAGS, CAV1, ARFGAP1, PKP1, GNB4, SC5D, RPL27AP5, BCL9L, SLC6A15, SLC8A2, C1orf116, SAA1,
ERF, RSRC2, MS4A14, LAMC2, S100A2, NFE2L1, KRT19, TMEM63C, MELTF, ASAH1, RAB4B-EGLN2, TRAPPC14, SEPTIN7P3, DMRT1, LCE3D, CPEB2, AKIRIN1, CKMT1A, S100A14, COL17A1, CLDN1, ITGA3, TGM1, TFAP2A, ACSL3,
COQ8A, AHNAK2, PLEC, HSPB1, ARHGDIA, RPL36AL, SFN, TRIM29, LAMA3, CLSTN1, SAA2-SAA4, CFL1, GJB3, MTMR8, PTHLH, P2RX4, C19orf38, RP11-81H14.4, RPL36AP55, OVOL1, CKMT1B, ZBTB45P2, LDLRAD3, SDC1, PURG,
BTF3, LPAR2, SERPINB5, SH2D5, HIGD1AP17, TGFBI, VAMP8, LILRA3, OR4F17, CLPTM1, PLEKHN1, SUB1P4, GPRASP2, RP11-665E10.5, UBE2E1, PLCH2, FAT2, FBXO2, ZFP36L1, ZBTB7A, ACTN2, PCDH1, SNAI2, SLC7A5, MYEOV,
CBLC, OGFR, ITGB6, LST1, EIF5P1, BAG3, SGSM2, DRC7, DSP, FBXL22, KCTD10, RSPO4, RAB25, NIBAN2, SERPINB3, DNAJC19P1, MET, SH3PXD2B, PSMC1P5, ACP2, RRBP1, GYG1P3, CDKN1C, AP000568.2, C1QL1,
RPL31P56, CDKN1A, PPDPF, CLCF1, TNS4, RPL35AP4, FTL, ZNF524, PSMD14, ARL8A, S100A7, ALDH1A3, TMED9, SNX18, RP11-8J23.1, ATP13A1, SPRR1B, SHC1, PIN4P1, S100A11, CEP295NL, SBSN, GRINA, GLIS2, HRCT1,
RIPK1, EPAS1, DYNC1LI1, HM13, SPCS2P4, RNF167, RP11-100G15.12, RARA, KLK14, RP11-456N14.6, CEBPB, FGFBP1, SERINC2, PPIAP28, ANLN, ARHGEF34P, CHAC1, ELOVL1, COL7A1, ATN1, IFT43, AGRN, KLF5, MAP7D1, SCYL1,
TENT5B, ZSWIM6, UCN2, SCAF1, CHMP4B, IER3, LNPK, RP1-281H8.3, NIPAL4, CTD-2014B16.2, FN1, PSME1, PRNP, STX1A, IER5, CTSB, RP11-457K10.2, RP11-161H23.8, AL022578.1, CH507-42P11.2, KEAP1, PANK2, AP1S1, RNF26, CDS1

Transcription factor: NR1D1 (nuclear receptor subfamily 1 group D member 1)
